# Highly expressed in Meningeal

Organism: Mus musculus
Source: miEAA, Cellular miRNAome Highly expressed mature

microRNAs (10):
mmu-miR-92a-3p, mmu-miR-127-3p, mmu-let-7f-5p, mmu-miR-100-5p, mmu-miR-30a-5p, mmu-miR-22-3p, mmu-miR-222-3p, mmu-miR-143-3p, mmu-let-7c-5p, mmu-miR-21a-5p
